# cardiac muscle cell myoblast differentiation

Organism: Canis lupus familiaris
Source: Gene Ontology annotations
Aspect: biological process
Evidence codes: IEA electronic annotation

The process in which a relatively unspecialized cell acquires specialized features of a cardiac myoblast. A cardiac myoblast is a precursor cell that has been committed to a cardiac muscle cell fate but retains the ability to divide and proliferate throughout life.

Genes annotated directly: involved in, IEA (5):
GREM1 MYOCD NOTCH1 TBX2 SRF

Identifier: GO:0060379
Synonyms: myocardial precursor cell differentiation
Parent terms: is a cardioblast differentiation; is a myoblast differentiation
